membrane repolarization during action potential
Danio rerio, Gene Ontology annotations

The process in which ions are transported across a membrane such that the membrane potential changes in the direction from the positive membrane potential at the peak of the action potential towards the negative resting potential.

Identifier: GO:0086011
Parent terms: is a membrane repolarization; part of action potential
Child terms with annotated genes: membrane repolarization during cardiac muscle cell action potential (1)
Aspect: biological process
Evidence codes: IBA biological aspect of ancestor

Genes annotated directly (1):
- kcne4 (potassium voltage-gated channel subfamily E regulatory subunit 4): involved in, IBA
